Organism: Bos taurus
Source: Gene Ontology annotations
Aspect: biological process
Evidence codes: IBA biological aspect of ancestor

Genes annotated directly (2):
- CFAP20 (cilia and flagella associated protein 20): involved in, IBA
- SPEM1 (spermatid maturation 1): involved in, IBA

GO term: sperm individualization
The resolution of the male germline syncytium or cyst into individual gametes by packaging each spermatid into its own plasma membrane.
Identifier: GO:0007291
Parent terms: is a developmental process involved in reproduction; is a cellularization; part of spermatid development
